Disease: protein S deficiency
Species: Xenopus laevis
Database: Alliance of Genome Resources disease annotations
Description: A thrombophilia that is characterized by increased risk of developing abnormal blood clots.
Identifier: DOID:2451
Synonyms: hereditary thrombophilia due to protein S deficiency; protein S deficiencies; protein S deficiency disease
Parent terms: is a thrombophilia; is a blood protein disease
Child terms with annotated genes: autosomal dominant thrombophilia due to protein S deficiency (2); autosomal recessive thrombophilia due to protein S deficiency (2)
Evidence codes: IEA electronic annotation

Associated genes (2):
- pros1.L (protein S L homeolog): implicated via orthology, IEA based on PROS1 (Hsa)
- pros1.S (protein S S homeolog): implicated via orthology, IEA based on PROS1 (Hsa)
